# Keratosis

Organism: Homo sapiens
Source: Comparative Toxicogenomics Database

Marker or mechanism genes (9):
- A: PMID 32937126
- AHR (aryl hydrocarbon receptor): PMID 27869817
- CAT (catalase): PMID 14580687
- KEAP1 (kelch like ECH associated protein 1): PMID 20404090
- KRT1 (keratin 1): PMID 35363433
- KRT10 (keratin 10): PMID 35363433
- MPO (myeloperoxidase): PMID 14580687
- NFE2L2 (NFE2 like bZIP transcription factor 2): PMID 20404090
- TP53 (tumor protein p53): PMID 16930632, 28785074

Identifier: MESH:D007642
